GO term: nucleoside transport
Species: Saccharomyces cerevisiae S288C
Database: Gene Ontology annotations
Description: The directed movement of a nucleoside, a nucleobase linked to either beta-D-ribofuranose (ribonucleoside) or 2-deoxy-beta-D-ribofuranose, (a deoxyribonucleotide), into, out of or within a cell, or between cells, by means of some agent such as a transporter or pore.
Identifier: GO:0015858
Parent terms: is a nucleobase-containing compound transport; is a carbohydrate derivative transport
Child terms with annotated genes: pyrimidine nucleoside transport (2); nicotinamide riboside transport (2); nucleoside transmembrane transport (2)
Aspect: biological process
Evidence codes: IDA direct assay

Genes annotated directly (1):
- FUN26 (nucleoside transmembrane transporter FUN26): involved in, IDA PMID:10827169; IDA (has input uridine) PMID:25035431; IDA (has input cytidine) PMID:25035431

Further genes annotated to more specific terms (3):
FCY2 FUI1 NRT1
